adult-onset myofibrillar myopathy 2A
Mus musculus, Rat Genome Database disease ontology annotations

A myofibrillar myopathy that has material basis in heterozygous mutation in the alpha-B-crystallin gene on chromosome 11q23.

Identifier: DOID:0080093
Synonyms: alpha-B crystallinopathy; cardioskeletal myopathy, desmin-related, with cataract; desmin-related myopathy, associated with mutation in the CRYAB gene; MFM2; myofibrillar myopathy 2; myofibrillar myopathy, alpha-B crystallin-related
Parent terms: is a cardiomyopathy; is a autosomal dominant disease; is a myofibrillar myopathy; is a cataract
Evidence codes: IAGP association of genotype and phenotype; ISO sequence orthology

Genes annotated directly (1):
- Cryab (crystallin, alpha B): IAGP from MouseDO; ISO from OMIM; ISO from ClinVar PMID:14681890
